Set: SOX17-20123909
Species: Mus musculus
Database: Enrichr library ESCAPE
Study: PMID:20123909
Set type: gene sets from embryonic stem cell studies: binding targets, perturbation responses, interactions and screen hits
Resource: http://www.maayanlab.net/ESCAPE/

Up-regulated or higher (118):
Apobec1, Glud1, Fndc10, AW549877, Golm1, Iqgap1, Ndufs4, Stx3, Igf2r, Tpd52, Btg1, Otx2, Dpp7, Ddit3, Dhrs7, Cyb5r1, Gna13, Snx2, Cggbp1, Atad1, Sox21, Adgre5, Ppm1b, Csde1, Lama1,
AI427138, Ak4, Srsf7, Gnpda1, Gata6, Rpl22, Adam19, Fem1b, Plpp3, Fnip1, Cyp4f14, Prrc2b, Nipsnap2, Nrep, Mreg, Tom1, Eif4a2, Stx7, Gad1, Zfas1, Ppfibp2, Manba, Dars1, Zc2hc1a, Serping1,
Mynn, Tfdp2, C2cd5, Pfkfb2, Spata24, Ostm1, Mcam, Actb, Slc46a3, Lamc1, Rnf14, Asah1, Robo1, Sorl1, Dnajc6, Mfsd1, Fbp2, Atp1b1, Erdr1x, Pnkd, Csnk1e, AA536743, Lamp2, Zfp655, Gstp2,
Poglut1, Nupr1, Sdcbp, Mapk9, Exoc4, Fam3c, Mtf2, Ccdc174, Slc32a1, Atp6ap2, Myo6, AA960558, Fzd7, Srp54a, Riok3, Poli, BC065085, Slc12a8, Rhbdd1, Hsbp1, Col4a2, Irf2bpl, Lrrc34, Ptpn18, Agap1,
Scamp1, Coa7, Serpinb6c, Cemip2, Pabir2, Idh1, Rab5a, Tamalin, Calu, Rai14, Trim36, Crk, Tnrc6c, Pip4k2a, Pfkp, Col4a1, Slc25a20, Acss1

Down-regulated or lower (480):
Ctsj, Igfbp2, Pax8, Fcrla, Eif2s3y, Ca4, Pou3f1, Ltb, Vmn1r71, Aadac, Or5t7, Psd4, Slc35a5, LOC435970, Rgmb, H3c6, Cox16, H2ac4, Or4c100, Ly6h, Rorc, Actg2, Ugt2b38, Pgr, AA536749,
Potefam1, Itgb2l, Slco1a6, Bcan, Zfp428, Mmaa, Cckbr, Myoz3, Tbx20, Mid1, Il1rl1, Arhgdig, Or52e15, Pakap, Epha1, Rapgef1, Sycp3, Znhit3, Mixl1, Tarbp2, Lsm2, Espn, Or3a1, T, Or13f5,
Hadh, Klrb1f, Prl6a1, Or10g6, Klk1b9, Klf11, Znrd2, Or4f60, Zscan5b, Wap, H2-T22, Limd2, Pole2, Cacng3, Card10, Cldn6, Or8s8, Dok6, BC049354, Actn3, Or7c70, Cenpc1, Steap1, Ncan, Aida,
Gp1ba, Ubxn2b, Dapk3, Prss21, Brsk2, Mon1a, Tmsb10, Mab21l4, Mcpt4, Phox2a, Arvcf, Or4f6, Or10ag2, Nlrp4c, Tmem79, H1f10, Gbp2b, Ces3b, BC117090, Fcmr, H3c10, Trim67, Or4k38, Krt8, Gpr174,
Kcnj9, St6galnac2, Or5an1c, Zfp711, Tmprss2, Cdc42ep5, Rreb1, Dlk1, Csn3, LEFTB, Eef1a2, Or1af1, Oprl1, Eef1d, Cbr3, Trim54, Cnn1, Vmn2r7, Gbp4, H2-T5, Twist2, Stk38, Gpr63, Tpte, Prok2,
Zfp781a, Ehf, Diras1, Snx29, Dkk2, Tmem74, Crip2, Fam110a, Hnrnpa2b1, Folr1, Bcl11b, Vmn1r74, Chrdl1, Mgat4a, Wnt9b, Nkain1, Mrpl34, Tppp, Foxk1, Or52ab4, Gsdma3, Enam, Ugt2a2, Gchfr, Cts8,
Naip1, Arl4c, Wnt8a, Rps6kc1, GA_X5J8B7W4T2P83847-84764, Crct1, Sync, BC048502, Dusp14, H2bc12, Spink1, Bpifc, Or8j3b, Ccdc157, Mesd, H3c4, Adap1, BC027057, Prcc, Ap1m2, Nhlh2, Rpp25l, Spata2, Tfpi2, Tro,
Actc1, Spatc1l, AMY2, Crygs, Ctif, Nt5e, Cacna1b, Tmem53, Prdx6b, Madd, Csrp3, Ogn, Or3a1c, Sh2d2a, Dipk1b, Mtm1, Apol9b, Fkbp10, Eno3, Eqtn, Sfrp2, Gbp2, Wnt7a, Sema7a, Tent5b,
Mtmr6, Or4g16, Erfe, Coch, Pmp22, H3c1, Dpysl5, Lamp3, Vldlr, Anxa8, Plekha2, Tacstd2, Nupr2, H4c3, Plekha4, Slc18a3, Tpi1, Or6p1, Lypd2, Igfbp4, Bok, Sult2b1, Pkib, Epsti1, Fgfbp1,
Calcr, Scfd2, Krt14, LOC628053, Naa50, Wdr12, Mlxip, Tnfsf14, Canx, Npas3, Pitx2, LOC545291, Or1f12, Or52z1, Htr3b, Pogk, Slpi, Krtap13-21, Orc1, BC024997, 3110009E18Rik, Fgd2, Foxe1, Hes3, Ociad2,
Mrpl20, Pcsk9, Carmil1, Hoxaas2, Zbtb8os, Cldn11, Mpo, Vmn1r208, Ezh2, 4930433I11Rik, Pla2g1b, Fmo5, Otp, Ankrd27, Fbxl15, Mapk12, Pim2, LOC381806, Rasgrp1, Paqr9, BC031140, Vmn1r18, AGPT, Fgf17, Egr4,
Snx3, Trhde, Mfap2, Nxf7, Fitm1, Tmem139, Tusc1, Smo, Slc2a9, Tmigd1, Slc25a41, Fgb, Tppp3, Snap91, Upp1, Tal1, Clca1, Gria1, Mocos, Cyp2c70, Ephb6, Ifna12, Oas1b, Akr1c20, Il13ra2,
Or5an9, Fpr1, Timm10b, Or14j5, Wnt5b, Mylpf, Sox18, Ankrd55, Kif18a, Il15ra, Abcc12, Txnl4a, Anapc10, Cldn7, Wnt4, Sprr2k, Prr7, Myc, Poglut3, Clec4a3, Or8c15, Atp2b3, Fzd10, Rps19, Kcne5,
Tsga10, Tcstv5a, Tmx3, Cd8a, Usp18, Or12e10, Or52h1, Naprt, Pcdha2, Nog, Stmn4, Trmt1, Atoh1, Prl4a1, Ifnk, Ago4, H4c12, Tbx22, Gpr179, Tk1, Pdcd6, Ly6k, Gal, Lrif1, Tbx18,
Hecw2, H2-Eb2, Nwd1, Zfp764l1, Or5w1, Ms4a4b, Dnttip2, Trim30b, Abhd18, EG545391, BC055107, Ero1a, Rasgef1b, Ank1, Hectd2, Prlr, Smc3, Scyl2, Cbx3, Amot, Neurog3, Or2d36, Batf3, Ankrd33b, Fgf8,
Or8g53, Rtl8a, Nags, Cryba1, Lgals3, Prss52, Rprml, Ace, Sprr2j-ps, Sel1l3, Krt19, Pcdhb3, Kif5b, Slc51b, Serpinb11, Gpr132, Rab38, Lin52, Pola1, Exoc5, Dpep2, Krt18, Tmem254, Pdlim3, Acta1,
Tmem59l, Ppp1r1a, Ovol2, Sfn, Capn11, Zgpat, Cyp3a25, Tex36, Cmtm8, Wnt6, Ppp2r2c, Sp5, Cmc2, Sstr3, Rbm12b1, Pf4, Tgfb1, H4c6, Adam1b, Cryge, Ankrd34a, Cimap3, Srebf1, Zfp51, BC057371,
Or2c1, LOC214158, Itgb3bp, Nfatc2, Col4a6, Eef1akmt1, C1s2, Depdc1a, Loricrin, Or10ag59, Gal3st1, Or2v1, Taf12, Exoc3l4, Oas3, Rin2, Klhl20, Mrgpra6, Or51f1d, Klhl30, Bco1, Ppp4r4, AI481750, Fam174a, MGC106740,
C86987, Phlda2, Cmtm7, BC017634, Vrtn, Veph1, Cdx1, Smg8, Nat8f2, BC022692, Lcorl, Dok2, D630003M21Rik, Or5w16, Gnat1, Cxcl16, H1f5, Ube2v2, Hrg, Galr2, Krt7, Grin1, BB014433, Anapc11, H2bc11,
Tmem121, Tmem54, Ier3, Ube2c, H3c3
